abnormal ossification of hand bones
Homo sapiens, Harmonizome dataset HPO Gene-Disease Associations

Link: http://compbio.charite.de/hpoweb/showterm?id=HP:0005921
Set type: phenotype
Association: gene-phenotype associations by mapping disease genes to disease phenotypes
Measurement: association by data aggregation

Genes (20):
- B3GALT6 (beta-1,3-galactosyltransferase 6)
- CANT1 (calcium activated nucleotidase 1)
- CHST3 (carbohydrate sulfotransferase 3)
- DDR2 (discoidin domain receptor tyrosine kinase 2)
- EBP (EBP cholestenol delta-isomerase)
- FLNA (filamin A)
- FLNB (filamin B)
- GPC3 (glypican 3)
- HOXA13 (homeobox A13)
- IHH (Indian hedgehog signaling molecule)
- MATN3 (matrilin 3)
- PIGV (phosphatidylinositol glycan anchor biosynthesis class V)
- PTCH1 (patched 1)
- PTCH2 (patched 2)
- PTH1R (parathyroid hormone 1 receptor)
- RMRP (RNA component of mitochondrial RNA processing endoribonuclease)
- SLC35D1 (solute carrier family 35 member D1)
- SUFU (SUFU negative regulator of hedgehog signaling)
- TRPV4 (transient receptor potential cation channel subfamily V member 4)
- XYLT1 (xylosyltransferase 1)
